Organism: Drosophila melanogaster
Source: Alliance of Genome Resources disease annotations
Evidence codes: IEA electronic annotation

Associated genes (7):
- CycD (Cyclin D): marker via orthology, IEA based on CCND1 (Hsa)
- Egfr (Epidermal growth factor receptor): marker via orthology, IEA based on EGFR (Hsa) | implicated via orthology, IEA based on EGFR (Hsa), Egfr (Rno)
- hbn (homeobrain): implicated via orthology, IEA based on ALX4 (Hsa)
- p53 (p53): implicated via orthology, IEA based on Tp53 (Rno)
- Pph13 (PvuII-PstI homology 13): implicated via orthology, IEA based on ALX4 (Hsa)
- Ras85D (Ras oncogene at 85D): implicated via orthology, IEA based on Kras (Rno)
- sr (stripe): marker via orthology, IEA based on EGR1 (Hsa)

Disease: bronchiolo-alveolar adenocarcinoma
A lung adenocarcinoma characterized by a predominantly lepidic pattern and 5 mm or less invasion in greatest dimension.
Identifier: DOID:4926
Synonyms: alveolar adenocarcinoma; alveolar adenocarcinomas; alveolar carcinoma; alveolar carcinomas; Alveolar Cell Carcinoma; bronchioalveolar carcinoma
Parent terms: is a lung adenocarcinoma
